muscle tissue development
Homo sapiens, Harmonizome dataset GO Biological Process Annotations 2025

The progression of muscle tissue over time, from its initial formation to its mature state. Muscle tissue is a contractile tissue made up of actin and myosin fibers. (Gene Ontology, GO_0060537)

Link: http://amigo.geneontology.org/amigo/term/GO:0060537
Set type: biological process
Association: gene-biological process associations from curated gene annotations
Measurement: association by literature curation

Genes (13):
SMOX PGM5 NF1 ENG STRA6 PTCH1 CSRP2 SRPK3 SHH CSRP1 POGLUT1 CSRP3 BMP4
